Organism: Mus musculus
Source: miEAA, miRPathDB GO Biological process mature

microRNAs (1):
mmu-miR-16-5p

microRNA set: positive regulation of motile cilium assembly
